ammonium transmembrane transporter activity (GO:0008519)
Homo sapiens, miEAA, GO Annotations indirect mature

microRNAs (209):
hsa-miR-3127-3p, hsa-miR-5197-5p, hsa-miR-5689, hsa-miR-152-3p, hsa-miR-130b-3p, hsa-miR-4799-5p, hsa-miR-302d-3p, hsa-miR-6773-5p, hsa-miR-5702, hsa-miR-520h, hsa-let-7d-5p, hsa-miR-6512-3p, hsa-miR-3620-5p, hsa-miR-106a-5p, hsa-miR-4296, hsa-miR-6131, hsa-miR-20a-5p, hsa-miR-4768-3p, hsa-miR-127-5p, hsa-miR-6748-3p, hsa-miR-4647, hsa-miR-520b-3p, hsa-miR-4744, hsa-miR-4265, hsa-miR-6720-5p,
hsa-miR-373-5p, hsa-miR-6830-5p, hsa-miR-4458, hsa-let-7i-5p, hsa-miR-3941, hsa-miR-19a-3p, hsa-miR-148a-3p, hsa-miR-4789-3p, hsa-miR-5011-5p, hsa-miR-148b-3p, hsa-miR-6516-5p, hsa-miR-7151-3p, hsa-miR-372-3p, hsa-miR-1203, hsa-miR-4498, hsa-miR-4795-3p, hsa-miR-4789-5p, hsa-miR-454-3p, hsa-miR-4643, hsa-miR-466, hsa-miR-6890-3p, hsa-miR-4780, hsa-miR-7976, hsa-miR-4747-3p, hsa-miR-6740-3p,
hsa-miR-301b-3p, hsa-miR-4731-5p, hsa-miR-1291, hsa-miR-26b-5p, hsa-miR-616-5p, hsa-let-7b-5p, hsa-miR-4500, hsa-miR-6086, hsa-miR-4451, hsa-miR-4465, hsa-miR-371b-5p, hsa-miR-676-5p, hsa-miR-935, hsa-miR-4697-3p, hsa-miR-6499-3p, hsa-miR-6756-3p, hsa-miR-652-3p, hsa-miR-6513-3p, hsa-miR-512-3p, hsa-miR-6790-3p, hsa-miR-4312, hsa-miR-519c-3p, hsa-miR-4322, hsa-miR-6724-5p, hsa-miR-6843-3p,
hsa-miR-339-5p, hsa-miR-5580-3p, hsa-miR-6734-3p, hsa-miR-888-5p, hsa-miR-329-3p, hsa-miR-519a-3p, hsa-miR-8485, hsa-miR-146b-3p, hsa-miR-520a-5p, hsa-miR-520a-3p, hsa-miR-4430, hsa-miR-1277-5p, hsa-miR-4433a-3p, hsa-miR-520e-3p, hsa-miR-383-5p, hsa-miR-4656, hsa-miR-5787, hsa-miR-3147, hsa-miR-301a-3p, hsa-miR-377-5p, hsa-miR-4426, hsa-miR-6829-5p, hsa-miR-373-3p, hsa-miR-92a-3p, hsa-miR-520d-3p,
hsa-miR-4438, hsa-miR-5586-5p, hsa-miR-603, hsa-miR-4733-3p, hsa-miR-215-5p, hsa-miR-520f-3p, hsa-miR-126-5p, hsa-miR-455-3p, hsa-miR-526b-3p, hsa-miR-4691-5p, hsa-miR-4295, hsa-miR-5589-5p, hsa-miR-576-5p, hsa-miR-320a-3p, hsa-miR-4511, hsa-miR-3614-5p, hsa-miR-4509, hsa-miR-519e-3p, hsa-miR-762, hsa-miR-6124, hsa-miR-302c-3p, hsa-miR-186-3p, hsa-miR-6848-3p, hsa-miR-4719, hsa-miR-518a-5p,
hsa-miR-93-5p, hsa-miR-4505, hsa-miR-6807-5p, hsa-miR-3663-5p, hsa-miR-6506-5p, hsa-miR-26a-5p, hsa-miR-16-5p, hsa-miR-665, hsa-miR-488-3p, hsa-miR-4276, hsa-miR-6500-3p, hsa-miR-372-5p, hsa-let-7e-5p, hsa-miR-335-5p, hsa-miR-155-5p, hsa-miR-30a-5p, hsa-miR-651-3p, hsa-miR-3194-5p, hsa-miR-9-5p, hsa-miR-7843-3p, hsa-miR-520g-3p, hsa-miR-302b-3p, hsa-miR-1911-3p, hsa-miR-20b-5p, hsa-let-7f-5p,
hsa-miR-223-3p, hsa-miR-6504-3p, hsa-miR-3666, hsa-miR-1297, hsa-miR-98-5p, hsa-miR-4795-5p, hsa-miR-5699-3p, hsa-miR-520c-3p, hsa-miR-6821-3p, hsa-miR-17-5p, hsa-miR-6840-3p, hsa-miR-515-3p, hsa-miR-29b-1-5p, hsa-miR-371a-5p, hsa-miR-4263, hsa-let-7g-5p, hsa-miR-302a-3p, hsa-miR-4425, hsa-miR-4492, hsa-miR-6792-3p, hsa-miR-4267, hsa-miR-362-3p, hsa-miR-6831-5p, hsa-miR-766-3p, hsa-miR-130a-3p,
hsa-miR-3133, hsa-miR-296-5p, hsa-miR-6775-3p, hsa-miR-106b-5p, hsa-miR-6849-3p, hsa-miR-25-3p, hsa-miR-5001-5p, hsa-miR-605-5p, hsa-miR-3652, hsa-miR-1587, hsa-miR-19b-3p, hsa-miR-519b-3p, hsa-miR-4741, hsa-miR-190a-3p, hsa-miR-302e, hsa-miR-3927-3p, hsa-miR-519d-3p, hsa-miR-5089-5p, hsa-miR-192-5p, hsa-miR-4786-3p, hsa-miR-4675, hsa-miR-202-3p, hsa-miR-6842-3p, hsa-miR-4662b, hsa-miR-3180-5p,
hsa-miR-6851-3p, hsa-miR-527, hsa-let-7a-5p, hsa-miR-525-5p, hsa-miR-4421, hsa-miR-937-5p, hsa-let-7c-5p, hsa-miR-619-5p, hsa-miR-33b-3p
